# uracil DNA N-glycosylase activity

Organism: Canis lupus familiaris
Source: Gene Ontology annotations
Aspect: molecular function
Evidence codes: IBA biological aspect of ancestor; IEA electronic annotation

Catalysis of the cleavage of the N-C1' glycosidic bond between the damaged DNA base and the deoxyribose sugar, releasing a free base and leaving an apyrimidinic (AP) site. Enzymes with this activity recognize and remove uracil bases in DNA that result from the deamination of cytosine or the misincorporation of dUTP opposite an adenine.

Genes annotated directly (4):
- A0A8I3PR69: enables, IEA; IBA
- SMUG1 (single-strand-selective monofunctional uracil-DNA glycosylase 1): enables, IEA
- TDG (thymine DNA glycosylase): enables, IBA; IEA
- UNG (uracil DNA glycosylase): enables, IEA; IBA

Identifier: GO:0004844
Synonyms: uracil-DNA glycosylase activity
Parent terms: is a deaminated base DNA N-glycosylase activity
Child terms with annotated genes: single-strand selective uracil DNA N-glycosylase activity (1); G/U mismatch-specific uracil-DNA glycosylase activity (1)
